Relations of Homo sapiens CCDC15 in curated interaction databases, through Pathway Commons

CCDC15 interacts with APP (BioGRID) [PMID 21832049]; CEP135 (BioGRID) [PMID 34079125]; DYRK1A (BioGRID) [PMID 30979931]; KIAA0753 (BioGRID) [PMID 24613305]; MEF2A (IntAct/BioGRID) [PMID 25609649]; PLK4 (BioGRID) [PMID 24613305]; SYNE3 (BioGRID) [PMID 34079125]; TIAM1 (IntAct) [PMID 35914814]; TRIM44 (IntAct/BioGRID) [PMID 28514442, 33961781]; VIRMA (BioGRID) [PMID 29507755].